Organism: Mus musculus
Source: Mouse Genome Informatics, Mammalian Phenotype annotations of single-gene genotypes

Genes whose perturbation gives this phenotype (8):
- Elf4 (E74 like ETS transcription factor 4): Elf4<em1Hdu>/Elf4<em1Hdu> PMID:35266071
- Ifnl3 (interferon lambda 3): Ifnl3<em1Mtba>/Ifnl3<em1Mtba> PMID:31462571
- Ifnlr1 (interferon lambda receptor 1): Ifnlr1<tm1b(EUCOMM)Wtsi>/Ifnlr1<tm1b(EUCOMM)Wtsi> PMID:31462571
- Ikbkb (inhibitor of kappaB kinase beta): Ikbkb<M1Btlr>/Ikbkb<M1Btlr>
- Irf9 (interferon regulatory factor 9): Irf9<tm1Ttg>/Irf9<tm1Ttg> PMID:9078371
- Lrrc8e (leucine rich repeat containing 8 family, member E): Lrrc8e<em1Bcgen>/Lrrc8e<em1Bcgen> PMID:32277911
- Rdur (RIG-I dependent antiviral response regulator RNA): Rdur<em1Jiche>/Rdur<em1Jiche> PMID:34054851
- Snrnp40 (small nuclear ribonucleoprotein 40 (U5)): Snrnp40<em1Btlr>/Snrnp40<swp> PMID:31427773

Further genes annotated to more specific terms (161):
1700016L21Rik, Ace2, Adar, Agbl4, Agbl5, Aim2, Ap3b1, Apobec3, Arhgef2, Atf2, Bpifa1, Bst2, Ccr1, Ccr2, Ccr5, Ccr6, Cd14, Cd207, Cd4, Cd59a, Cd70, Cd8a, Cgas, Cimap2, Cxcl10,
Cxcr2, Cxcr4, Ddx60, Dhx58, Diaph1, Dicer1, Dpp4, Dtnbp1, Ebi3, Egfr, Eif2ak2, Eif2ak4, Fas, Fasl, Flt3, Foxn1, Gsdmd, Gt(ROSA)26Sor, Gzmm, H2-T23, Hcfc2, Hps5, hvlk, Ifi207, Ifi44,
Ifih1, Ifit1, Ifit2, Ifitm3, Ifnar1, Ifnar2, Ifnb1, Ifne, Ifng, Ifngr1, Igha, Ighm, Ikbke, Il12a, Il15, Il34, Il36g, Il6, Irf1, Irf3, Irf4, Irf7, Irf8, Jak3, Kcnj8,
Kdelr1, Klra17, Klra8, Klrc1, Kpna4, Lrrc55os, Lst1, Lta, Lyst, Mavs, Mbtps1, Mmp9, Msr1, Mst1r, Muc4, Myd88, mypy, Ncr1, Nedd9, Neurl3, Nfe2, Nlrp6, Nlrp9b, Nlrx1, Pik3cd,
Pik3cg, Plat, Plcg2, Ppm1d, Ppp1r14c, Prf1, Psmb9, Ptgdr, Ptprc, Ptx3, Pycard, Rab27a, Reg3g, Relb, Rigi, Rmcf, Rnasel, Rnf115, Rnf144a, Samd9l, Samhd1, Sarm1, Selenok, Serpinb9, Serpine1,
Sertad3, Sfn, Sftpa1, Sftpd, Sh2d1a, Slamf1, Slfn2, Socs4, Stat1, Stat2, Sting1, Stx11, Tap1, Ticam1, Ticam2, Tlr3, Tlr4, Tlr9, Tnf, Trim14, Trim35, Trim41, Trim65, Tyk2, Tyrobp,
Ubl7, Unc13d, Unc93b1, Usp20, Xaf1, Xpr1, Zbp1, Zc3h7ait, Zcchc3, Zdhhc1, Zup1

Phenotype: increased susceptibility to viral infection
greater likelihood that an organism will develop ill effects from a viral infection or from components of or toxins produced by a virus
Identifier: MP:0002418
Synonyms: decreased resistance to viral infection
Parent terms: is a increased susceptibility to infection; is a abnormal susceptibility to viral infection
Child terms with annotated genes: increased susceptibility to viral infection induced morbidity/mortality (77); increased susceptibility to Riboviria infection (109); increased susceptibility to Herpesvirales infection (63); increased susceptibility to Ortervirales infection (13); increased susceptibility to Poxviridae infection (15); increased susceptibility to Adenoviridae infection (4)
